Gene list: 17660535-TableS4a (part 1 of 2)
Species: Homo sapiens
Database: Harmonizome dataset GeneSigDB Published Gene Signatures
Study: PMID:17660535
Link: http://genesigdb.org/genesigdb/signaturedetail.jsp?signatureId=17660535-TableS4a
Set type: PubMedID
Association: gene-PubMedID associations by PubMedID of publication reporting gene signature
Measurement: association by data aggregation

Genes (4833):
A2M, AAAS, AACS, AADAT, AAGAB, AAK1, AAMDC, AARS1, AARSD1, AASS, AATF, ABAT, ABCA1, ABCA3, ABCB4, ABCB7, ABCB8, ABCC5, ABCD3, ABCD4, ABCE1, ABCF1, ABCF3, ABCG1, ABCG2,
ABCG5, ABHD16A, ABHD17A, ABHD18, ABHD3, ABHD4, ABHD6, ABRACL, ACAA1, ACAA2, ACAD10, ACAD9, ACADSB, ACADVL, ACAT1, ACAT2, ACE2, ACKR3, ACKR5, ACLY, ACO1, ACOT13, ACOT2, ACOT7, ACOT9,
ACOX1, ACP1, ACP6, ACRBP, ACSL1, ACSL4, ACSL5, ACSS2, ACTB, ACTL6A, ACTN1, ACTN3, ACTN4, ACTR10, ACTR3, ACTR6, ACVR1, ACVR2B, ACY3, ACYP1, ADA, ADAM10, ADAM12, ADAMTS1, ADAMTS5,
ADAT2, ADCK1, ADCY2, ADCY3, ADCY6, ADCY7, ADCY8, ADCY9, ADD1, ADD2, ADD3, ADGRE1, ADGRL1, ADGRV1, ADH5, ADHFE1, ADI1, ADISSP, ADK, ADORA2B, ADPRH, ADRM1, ADSL, ADSS1, ADSS2,
AEBP1, AEN, AFG2A, AFG3L2, AFMID, AFTPH, AGAP1, AGFG1, AGFG2, AGGF1, AGK, AGR2, AGR3, AGRN, AGTPBP1, AHCTF1, AHCYL2, AHNAK, AHR, AIDA, AIF1L, AIMP1, AIMP2, AIRE, AJUBA,
AK2, AK3, AK4, AK5, AKAP1, AKAP12, AKAP8L, AKAP9, AKIRIN1, AKIRIN2, AKR1A1, AKR1B1, AKR1B10, AKR1D1, AKT1, AKT3, AKTIP, ALAD, ALCAM, ALDH18A1, ALDH1A1, ALDH1A2, ALDH1A3, ALDH2, ALDH4A1,
ALDH6A1, ALDOA, ALDOC, ALG1, ALG14, ALG3, ALG5, ALOX15B, ALOXE3, ALPK2, AMD1, AMMECR1L, AMOT, AMPD2, AMZ2, ANAPC1, ANAPC11, ANAPC16, ANGEL1, ANK3, ANKEF1, ANKFY1, ANKH, ANKHD1, ANKMY2,
ANKRA2, ANKRD13C, ANKRD24, ANKRD6, ANKS3, ANLN, ANP32A, ANP32E, ANTXR1, ANXA1, ANXA2, ANXA3, ANXA4, ANXA5, ANXA6, AOPEP, AP1B1, AP1G1, AP1G2, AP2A1, AP2A2, AP3B2, AP3D1, AP3M1, AP3M2,
AP3S2, APBB2, APBB3, APC, APC2, APCDD1, APEX1, APEX2, APH1A, API5, APLF, APLN, APLP1, APMAP, APOBEC2, APOE, APOM, APOOL, APP, APPL2, APRT, AQP4, ARAP3, ARB2A, ARF1,
ARF3, ARF4, ARF6, ARFGAP1, ARFGAP3, ARFRP1, ARG2, ARGLU1, ARHGAP1, ARHGAP12, ARHGAP20, ARHGAP23, ARHGAP39, ARHGAP4, ARHGAP5, ARHGDIA, ARHGEF1, ARHGEF10, ARHGEF12, ARHGEF2, ARHGEF25, ARHGEF28, ARHGEF40, ARHGEF5, ARHGEF7,
ARID2, ARID3A, ARID3B, ARID4B, ARIH1, ARIH2, ARL1, ARL14EP, ARL2BP, ARL4A, ARL5A, ARL6IP1, ARL6IP4, ARL6IP5, ARL6IP6, ARL8B, ARMC1, ARMC10, ARMCX1, ARMH4, ARPC3, ARPC4, ARPC5L, ARPP19, ARRB1,
ARRDC1, ARSA, ARSG, ART1, ART3, ASAH1, ASAP1, ASB13, ASF1A, ASF1B, ASH1L, ASNS, ASNSD1, ASPA, ASPM, ASRGL1, ASTN1, ASXL1, ASZ1, ATAD3A, ATF1, ATF2, ATF4, ATF6, ATF7IP,
ATF7IP2, ATG10, ATG2B, ATG4D, ATG5, ATL3, ATOH1, ATOX1, ATP11A, ATP13A2, ATP1A1, ATP1A2, ATP1A3, ATP1B1, ATP1B3, ATP2A2, ATP2A3, ATP2B2, ATP2C1, ATP5F1A, ATP5F1C, ATP5F1D, ATP5F1E, ATP5MC1, ATP5MC2,
ATP5MC3, ATP5ME, ATP5MF, ATP5MJ, ATP5MK, ATP5PD, ATP6V0B, ATP6V0E2, ATP6V1B1, ATP6V1B2, ATP6V1C1, ATP6V1D, ATP6V1E2, ATP6V1F, ATP6V1G1, ATP7A, ATP7B, ATP8A2, ATP9A, ATR, ATRAID, ATRN, ATXN10, ATXN7L3B, AURKA,
AURKAIP1, AURKB, AUTS2, AVPI1, AXIN2, AXL, AZIN1, B2M, B3GALNT1, B3GALNT2, B3GNT2, B3GNT5, B4GALT4, B4GALT6, B4GALT7, BABAM1, BACC1, BACE1, BAG2, BAG4, BAMBI, BANF1, BAP1, BAZ1B, BAZ2A,
BAZ2B, BBLN, BBS2, BBX, BCAP29, BCAP31, BCAR1, BCAS2, BCAS3, BCAT1, BCCIP, BCKDHA, BCKDHB, BCKDK, BCL2, BCL2L1, BCL2L11, BCL2L13, BCL9L, BCLAF1, BCO1, BDH1, BEAN1, BET1, BET1L,
BEX2, BEX3, BFAR, BGN, BIRC5, BIRC6, BKGD, BLCAP, BLM, BLMH, BLNK, BLOC1S3, BLOC1S6, BLVRA, BLVRB, BMAL1, BMI1, BMP1, BMP2, BMP6, BMP7, BMPR1A, BNC1, BNIP2, BNIP3,
BNIP3L, BNIPL, BOC, BOK, BOLA1, BOLA2, BOP1, BPGM, BPHL, BPNT1, BPNT2, BRAP, BRAT1, BRCA1, BRCA2, BRCC3, BRD7, BRDT, BRI3, BROX, BRWD1, BSCL2, BSG, BSN, BSPRY,
BTBD2, BTBD3, BTC, BTD, BTF3, BTF3L4, BTG1, BTG2, BUB1, BUB1B, BYSL, BZW1, BZW2, C11orf24, C11orf52, C11orf58, C11orf71, C12orf57, C14orf119, C19orf12, C19orf44, C19orf53, C1D, C1GALT1, C1orf174,
C1orf54, C1QL1, C1QTNF12, C1QTNF5, C21orf91, C22orf23, C2CD2L, C2orf72, C3orf70, C5orf22, C5orf34, C6orf120, C6orf89, C9orf40, C9orf78, CA12, CA13, CA14, CA2, CA3, CA4, CAAP1, CAB39, CAB39L, CABLES1,
CACFD1, CACHD1, CACNA1D, CACNA1H, CACNA2D1, CACNA2D2, CACNA2D3, CACNB3, CACNG4, CACUL1, CACYBP, CAD, CADM1, CADM3, CADM4, CADPS2, CALB1, CALCA, CALD1, CALM1, CALML4, CALN1, CALR, CAMK1, CAMK1D,
CAMLG, CAMTA2, CAND1, CANX, CAP1, CAPG, CAPN10, CAPN2, CAPN6, CAPN7, CAPNS1, CAPRIN1, CAPZA1, CAPZA2, CAPZB, CARD10, CARHSP1, CARM1, CARMIL1, CARS1, CASC3, CASK, CASKIN2, CASP3, CASP6,
CASP7, CASP8, CASP8AP2, CASP9, CASQ1, CAT, CATSPER2, CAVIN1, CAVIN4, CBFB, CBLL1, CBLN1, CBR4, CBX1, CBX2, CBX3, CBX4, CBX5, CBX6, CC2D1A, CCDC102A, CCDC117, CCDC127, CCDC186, CCDC22,
CCDC34, CCDC43, CCDC47, CCDC80, CCDC86, CCDC9, CCDC92, CCM2, CCN1, CCN4, CCNA2, CCNB1, CCNB1IP1, CCNB2, CCND1, CCND2, CCNE1, CCNE2, CCNF, CCNG2, CCNH, CCNI, CCNJ, CCNL1, CCNQP1,
CCNT2, CCS, CCSER2, CCT2, CCT3, CCT4, CCT5, CCT6A, CCT7, CCT8, CD151, CD177, CD1D, CD200, CD24, CD276, CD2BP2, CD300C, CD300LD, CD302, CD40, CD47, CD79B, CD81, CD82,
CD83, CD9, CD99L2, CDA, CDADC1, CDC20, CDC23, CDC25A, CDC25B, CDC25C, CDC26, CDC42, CDC42EP1, CDC42EP3, CDC42EP4, CDC42SE1, CDC42SE2, CDC45, CDC50A, CDC50B, CDC5L, CDC6, CDC7, CDC73, CDCA3,
CDCA4, CDCA5, CDCA7, CDH11, CDH2, CDH22, CDH4, CDH5, CDK1, CDK16, CDK2, CDK2AP1, CDK4, CDK5, CDK5RAP3, CDK7, CDKL2, CDKN1A, CDKN1B, CDKN1C, CDKN2B, CDKN2C, CDKN2D, CDO1, CDS2,
CDT1, CDV3, CEACAM1, CEBPZ, CELF1, CELF2, CELF4, CELSR1, CELSR2, CEMIP2, CENPA, CENPB, CENPE, CENPF, CENPH, CENPK, CENPM, CENPN, CENPO, CENPQ, CEP112, CEP152, CEP19, CEP250, CEP41,
CEP55, CEP68, CEP85, CERK, CERS4, CERT1, CES1, CES4A, CETN3, CFAP100, CFAP298, CFAP410, CFAP68, CFI, CFL1, CFL2, CGREF1, CHAC1, CHAF1B, CHCHD1, CHCHD10, CHCHD2, CHCHD4, CHCHD5, CHCHD7,
CHD1, CHD4, CHD6, CHD7, CHD8, CHEK1, CHEK2, CHERP, CHGB, CHIC2, CHID1, CHKB, CHL1, CHM, CHMP2A, CHMP3, CHORDC1, CHP1, CHPF2, CHPT1, CHRD, CHRNA4, CHRNB1, CHST10, CHST15,
CHURC1, CIAO2B, CIAO3, CIAPIN1, CIB2, CIC, CINP, CIP2A, CIRSR, CISD1, CISH, CIT, CITED2, CITED4, CIZ1, CKAP2, CKAP4, CKB, CKLF, CKS1B, CKS2, CLBA1, CLCN2, CLCN3, CLCN4,
CLCN5, CLCN6, CLCN7, CLCNKA, CLDN10, CLDN11, CLDN23, CLDN3, CLDN8, CLEC1B, CLEC4A, CLEC7A, CLIC1, CLIC4, CLINT1, CLIP4, CLMP, CLN3, CLNS1A, CLP1, CLPP, CLSTN1, CLSTN2, CLSTN3, CLTA,
CLTC, CLTRN, CLU, CLUH, CMC2, CMIP, CMPK2, CMTM6, CMTR1, CMTR2, CNBP, CNDP2, CNEP1R1, CNGA2, CNIH1, CNIH2, CNIH4, CNMD, CNN2, CNNM1, CNNM3, CNOT3, CNOT4, CNOT6, CNOT6L,
CNOT7, CNOT9, CNP, CNPPD1, CNPY2, CNTF, CNTFR, CNTN1, CNTN6, CNTNAP2, CNTNAP4, CNTROB, COA3, COA7, COASY, COG2, COG4, COG6, COL11A1, COL14A1, COL18A1, COL1A1, COL1A2, COL2A1, COL3A1,
COL5A1, COL5A2, COL6A1, COL6A3, COL7A1, COL9A1, COL9A2, COL9A3, COLGALT1, COMMD1, COMMD2, COMMD6, COMMD9, COMT, COP1, COPRS, COPS3, COPS5, COPS7B, COPS8, COQ5, COQ7, COQ8B, COQ9, CORO1C,
COTL1, COX14, COX15, COX16, COX17, COX5A, COX5B, COX6A1, COX6B1, COX6B2, COX6C, COX7A1, COX7A2, COX7C, COX8A, COXFA4, CPA2, CPE, CPEB2, CPEB3, CPEB4, CPNE1, CPPED1, CPQ, CPS1,
CPSF2, CPSF3, CPSF4, CPSF7, CPT1A, CPTP, CPXM1, CPXM2, CR1L, CRABP1, CRABP2, CRACR2B, CRAMP1, CRAT, CRB1, CRB3, CREB1, CREB3L2, CREBRF, CREBZF, CREG1, CRELD2, CREM, CRIM1, CRIP1,
CRIP2, CRIP3, CRIPT, CRISPLD1, CRKL, CRLF1, CRTAC1, CRY1, CRYAB, CRYM, CRYZ, CS, CSAD, CSE1L, CSF1R, CSF2RA, CSGALNACT2, CSN3, CSNK2A1, CSNK2A2, CSPG4, CSPG5, CSRP2, CST3, CSTB,
CSTF2, CSTF3, CTDSPL, CTF1, CTH, CTNNA1, CTNNAL1, CTNNB1, CTPS1, CTR9, CTSA, CTSB, CTSD, CTSF, CTSH, CTSZ, CUEDC1, CUEDC2, CUL1, CUL2, CUL4A, CUL4B, CUL9, CUX1, CWC15,
CWC27, CXADR, CXCL12, CXCL16, CXXC5, CYB561, CYB5B, CYB5D1, CYBRD1, CYCS, CYP21A2, CYP24A1, CYP26A1, CYP2C8, CYP2J2, CYP2S1, CYP39A1, CYP3A5, CYP46A1, CYP4V2, CYP51A1, CYP7B1, CYRIB, CYTH1, DAB1,
DAB2, DACH2, DACT1, DALRD3, DAP, DAPK1, DARS1, DAZAP1, DAZAP2, DBF4, DBI, DBN1, DBNDD2, DBP, DBR1, DCAF11, DCAF13, DCAF8, DCK, DCLK1, DCLRE1A, DCN, DCPH1, DCPS, DCTN1,
DCTN6, DCTPP1, DCUN1D1, DCUN1D5, DCX, DDB2, DDIT3, DDIT4, DDR1, DDRGK1, DDT, DDX10, DDX18, DDX19A, DDX20, DDX21, DDX25, DDX39A, DDX3X, DDX46, DDX5, DDX51, DDX52, DDX56, DECR2,
DEF8, DEGS1, DEK, DENND2B, DENND5A, DENR, DERA, DESI1, DESI2, DFFA, DGAT2, DGKA, DHCR24, DHCR7, DHDDS, DHFR, DHPS, DHRS11, DHX15, DHX30, DHX32, DHX8, DHX9, DICER1, DIMT1,
DIPK1B, DIS3, DKK2, DKK3, DLAT, DLG1, DLG3, DLGAP4, DLGAP5, DLK1, DLK2, DLL1, DLX3, DLX4, DLX5, DMAC1, DMAC2L, DMD, DMKN, DMTF1, DNA2, DNAAF4, DNAH8, DNAJA2, DNAJB1,
DNAJB12, DNAJB13, DNAJB2, DNAJB4, DNAJB6, DNAJB9, DNAJC1, DNAJC10, DNAJC11, DNAJC18, DNAJC19, DNAJC2, DNAJC24, DNAJC4, DNAJC5, DNAJC5B, DNAJC9, DNASE1, DNASE1L1, DNASE2, DNER, DNM1L, DNM2, DNMBP, DNMT1,
DNMT3A, DNMT3B, DNPEP, DOCK1, DOCK8, DOCK9, DOK1, DOLK, DOP1B, DPH5, DPM2, DPP3, DPP4, DPP7, DPPA5, DPY30, DPYD, DPYSL3, DPYSL4, DPYSL5, DR1, DRC5, DRG1, DRG2, DSG2,
DSN1, DSP, DST, DSTN, DSTYK, DTL, DTNA, DTWD1, DTX3, DTYMK, DUS1L, DUS3L, DUSP1, DUSP11, DUSP14, DUSP19, DUSP22, DUSP6, DUSP8, DUSP9, DUT, DYNC1I1, DYNLL1, DYNLL2, DYNLRB1,
DYNLT3, DYRK1A, DZIP1, E2F1, E2F5, E2F6, EAF2, EBF1, EBI3, EBNA1BP2, EBP, ECD, ECEL1, ECH1, ECHDC2, ECHDC3, ECHS1, ECI1, ECRG4, ECT2, EDA, EDEM1, EDF1, EDN1, EDNRB,
EED, EEF1AKMT1, EEF1B2, EEF1D, EEF1E1, EEIG1, EFCAB14, EFCAB7, EFEMP1, EFEMP2, EFHD1, EFHD2, EFNA1, EFNA4, EFNA5, EFNB2, EFS, EFTUD2, EGF, EGFL6, EGFR, EGLN3, EGR1, EHBP1, EHBP1L1,
EHD1, EHD3, EHHADH, EID1, EIF1, EIF1AX, EIF1B, EIF2AK2, EIF2B1, EIF2B5, EIF2D, EIF2S1, EIF2S2, EIF2S3, EIF3A, EIF3B, EIF3C, EIF3D, EIF3E, EIF3G, EIF3H, EIF3I, EIF3J, EIF3M, EIF4A1,
EIF4A3, EIF4B, EIF4E, EIF4E2, EIF4EBP1, EIF4EBP2, EIF4G1, EIF4G2, EIF4H, EIF5, EIF5A, EIF5B, EIF6, EIPR1, ELAC1, ELAC2, ELAVL1, ELAVL2, ELK3, ELK4, ELL, ELMO3, ELN, ELOC, ELOF1,
ELOVL1, ELOVL4, ELOVL5, ELOVL6, ELOVL7, ELP1, ELP2, ELP3, ELP5, EMB, EMC10, EMC3, EMC6, EMD, EME1, EMG1, EMID1, EML5, EMP1, ENAH, ENC1, ENO1, ENO3, ENOPH1, ENPEP,
ENPP1, ENPP3, ENTPD4, ENTR1, ENY2, EPB41L1, EPB41L2, EPB41L4A, EPB41L4B, EPCAM, EPDR1, EPHA7, EPHB3, EPHB4, EPHB6, EPN2, EPOP, EPRS1, EPS15L1, EPS8L2, EPYC, ERAL1, ERAP1, ERBIN, ERCC6L,
ERCC6L2, ERCC8, ERGIC1, ERGIC2, ERGIC3, ERI1, ERI2, ERI3, ERN1, ERO1A, ERO1B, ERP44, ERRFI1, ERV3-1, ESD, ESF1, ESRP2, ETAA1, ETF1, ETFA, ETFDH, ETNK1, ETS2, ETV1, ETV2,
ETV3, ETV5, EXO1, EXOC4, EXOSC1, EXOSC10, EXOSC2, EXOSC4, EXT2, EXTL2, EYA3, EYA4, EZH1, EZH2, F13A1, F2R, F2RL2, FAAP20, FABP3, FABP5, FABP7, FAF1, FAH, FAM107B, FAM111A,
FAM114A1, FAM117A, FAM117B, FAM120A, FAM133B, FAM13B, FAM13C, FAM162A, FAM174A, FAM184B, FAM20B, FAM20C, FAM234B, FAM241B, FAM32A, FAM50A, FAM76A, FAM76B, FAM91A1, FANCI, FANCL, FANCM, FAR1, FARSB, FASTKD1,
FASTKD2, FASTKD4, FBF1, FBL, FBLN2, FBLN5, FBN2, FBP1, FBP2, FBRS, FBXO16, FBXO17, FBXO2, FBXO21, FBXO25, FBXO31, FBXO32, FBXO4, FBXO45, FBXO6, FBXO9, FBXW2, FBXW5, FBXW7, FCGR2A,
FCGRT, FCHO1, FDFT1, FDPS, FDX1, FDXR, FEN1, FEV, FEZ1, FEZ2, FGD2, FGF11, FGF13, FGF17, FGF9, FGFR1, FGFR2, FGFR3, FHIP1B, FHIT, FHL1, FIGN, FIGNL1, FIZ1, FJX1,
FKBP10, FKBP1A, FKBP1B, FKBP3, FKBP5, FKBP7, FKBP9, FLAD1, FLCN, FLNB, FLOT1, FLYWCH1, FLYWCH2, FMO1, FMOD, FNBP4, FNDC10, FNDC3A, FNDC4, FOS, FOXD1, FOXJ3, FOXK1, FOXK2, FOXM1,
FOXN2, FOXO1, FOXO3, FOXP1, FOXP3, FPGS, FRG1, FRMD4B, FRMD5, FRMD6, FRMD8, FRS3, FRYL, FRZB, FSAF1, FSCN1, FST, FSTL1, FTH1, FTL, FTO, FTSJ1, FTSJ3, FUBP1, FUCA1,
FUCA2, FUT8, FUT9, FXN, FXR1, FXYD3, FXYD6, FYCO1, FYRD1, FYTTD1, FZD2, FZD3, FZD4, FZD6, FZD7, FZD8, FZD9, G3BP1, G3BP2, G6PC2, G6PD, GAA, GAB1, GABARAP, GABARAPL1,
GABBR1, GABPA, GABPB1, GABRB2, GABRE, GABRP, GAD1, GADD45B, GADD45G, GADD45GIP1, GAL, GAL3ST1, GALC, GALM, GALNS, GALNT10, GALNT11, GALNT16, GALNT2, GALNT3, GALNT4, GALNT7, GAR1, GARS1, GART,
GAS1, GAS2, GAS6, GATA2, GATA5, GATAD1, GATAD2A, GATB, GATM, GBE1, GBF1, GBX2, GCA, GCDH, GCLC, GCNT2, GCSH, GDE1, GDF3, GDI1, GDI2, GDPD1, GEMIN6, GEMIN7, GEMIN8,
GET3, GET4, GFER, GFM1, GFM2, GFPT1, GFRA1, GFUS, GGH, GGNBP1, GGPS1, GGTA1P, GHDC, GHITM, GID4, GINS1, GINS4, GJA1, GJB2, GJB6, GJC1, GLA, GLB1, GLCCI1, GLDC,
GLE1, GLG1, GLI2, GLMN, GLMP, GLO1, GLOD4, GLRX, GLRX3, GLUD1, GM2A, GMFB, GMNN, GMPPA, GNA13, GNA14, GNAI1, GNAI3, GNAO1, GNB1, GNB2, GNB3, GNG10, GNG12, GNG13,
GNG2, GNG3, GNG5, GNL2, GNL3, GNMT, GNPDA2, GNS, GOLGA4, GOLM1, GOLPH3, GOLPH3L, GOLT1B, GOT1, GOT2, GPAA1, GPALPP1, GPAM, GPAT4, GPATCH4, GPC1, GPCPD1, GPLD1, GPM6A, GPM6B,
GPN1, GPN3, GPR108, GPR155, GPR180, GPR19, GPRASP1, GPRC5B, GPSM2, GPX6, GPX7, GPX8, GRAMD2B, GRB10, GRB14, GREB1, GREM1, GREM2, GRHPR, GRIA2, GRIA3, GRIK1, GRINA, GRK2, GRK4,
GRK6, GRM8, GRN, GRP, GRPEL1, GRSF1, GRTP1, GRWD1, GSAP, GSN, GSPT1, GSR, GSS, GSTK1, GSTM1, GSTM2, GSTM5, GSTO1, GSTT1, GSTT2, GSTZ1, GTF2A1L, GTF2B, GTF2F2, GTF2H2,
GTF2H4, GTF2I, GTF2IRD1, GTF2IRD2, GTF3C6, GTPBP2, GTPBP4, GUK1, GYPC, H1-2, H2AC25, H2AC4, H2AJ, H2AX, H2AZ1, H2BC27P, H2BC4, H3-3A, H4C1, HABP4, HACD1, HACD3, HACE1, HACL1, HADH,
HAP1, HAPLN1, HARS1, HAS2, HASPIN, HAT1, HAUS1, HAUS3, HAUS5, HAUS6, HAX1, HBE1, HBG2, HBP1, HBS1L, HBZ, HCCS, HCFC1, HCFC1R1, HDAC1, HDAC11, HDAC2, HDAC5, HDGF, HDHD2,
HDHD5, HDIP1, HDLBP, HEATR1, HEATR5B, HELLS, HELZ, HEPH, HERC2, HERPUD2, HEXA, HEXD, HEXIM1, HEY1, HEYL, HGF, HGS, HIBADH, HIF1A, HIGD1A, HIKESHI, HINFP, HINT1, HIPK3, HIRA,
HIVEP1, HIVEP2, HJURP, HK1, HK2, HLA-A, HLA-DMA, HLA-E, HM13, HMBS, HMG20A, HMGA1, HMGA2, HMGB2, HMGB3, HMGCR, HMGCS1, HMGCS2, HMGN3, HMGXB4, HMMR, HMOX2, HMX2, HNF4A, HNMT,
HNRNPA1, HNRNPA3, HNRNPAB, HNRNPC, HNRNPDL, HNRNPH2, HNRNPLL, HNRNPR, HNRNPU, HNRNPUL2, HPF1, HPGD, HPRT1, HRAS, HS2ST1, HS3ST1, HS3ST3B1, HSBP1, HSD17B10, HSD17B11, HSD17B4, HSD3B7, HSP90AA1, HSP90AB1, HSP90B1,
HSPA14, HSPA1A, HSPA2, HSPA4, HSPA4L, HSPA8, HSPA9, HSPB2, HSPBP1, HSPD1, HSPE1, HSPH1, HTRA1, HTRA3, HUWE1, HYAL1, HYI, HYOU1, HYPK, IARS1, IARS2, ICA1, ICMT, ID1, ID2,
ID3, ID4, IDH1, IDH3A, IDH3G, IDI1, IDNK, IDUA, IER2, IER3, IER3IP1, IER5, IER5L, IFITM1, IFITM3, IFNAR2, IFNGR1, IFRD1, IFT172, IFT25, IFT57, IFT70A, IFT70B, IFT81, IFT88,
IGBP1, IGDCC3, IGDCC4, IGF1, IGF2, IGF2BP1, IGF2BP2, IGF2BP3, IGF2R, IGFBP3, IGFBP5, IGFLR1, IGHMBP2, IGSF8, IGSF9, IK, IL10, IL11RA, IL13RA1, IL15RA, IL1RAP, IL33, IL36A, IL6ST, ILDR1,
ILF2, ILF3, ILKAP, IMMP1L, IMP4, IMPA1, IMPACT, IMPDH2, INCA1, INCENP, ING1, ING4, INHA, INHBA, INO80, INPP1, INPP5K, INSIG2, INSL5, INTS11, INTS12, INTS14, INTS15, INTS3, INTS5,
INTS6L, INTS7, INTS8, INVS, IP6K1, IPO11, IPO4, IPO5, IPO7, IPO8, IPO9, IQGAP1, IQGAP3, IRAK1, IRF1, IRF5, IRF6, IRX1, ISL1, ISOC1, ISY1, ISYNA1, ITFG1, ITGA2B, ITGA4,
ITGA6, ITGA8, ITGA9, ITGAV, ITGB1, ITGB3BP, ITGB5, ITGB6, ITGBL1, ITM2A, ITM2B, ITM2C, ITPA, ITPK1, ITPR1, ITPR2, ITSN1, ITSN2, IVD, IVNS1ABP, JADE1, JAGN1, JAK1, JARID2, JDP2,
JKAMP, JMJD1C, JMJD6, JOSD2, JPH1, JPT1, JTB, JUN, JUND, KANK3, KARS1, KATNBL1, KAZALD1, KCNA5, KCNB1, KCND1, KCND2, KCNE3, KCNIP1, KCNJ3, KCNJ6, KCNK1, KCNK2, KCNMB2, KCNN1,
KCNN4, KCTD14, KCTD20, KDELR1, KDELR2, KDELR3, KDM1A, KDM2B, KDM4B, KDM4C, KDM5B, KDM8, KDR, KGD4, KHDRBS1, KIF11, KIF16B, KIF18A, KIF20A, KIF21A, KIF22, KIF23, KIF2A, KIF2C, KIF3A,
KIF4A, KIF5A, KIF5B, KIF9, KIFC1, KIFC3, KIN, KIT, KLF17, KLF4, KLF5, KLF6, KLF7, KLF9, KLHDC2, KLHL13, KLHL21, KLHL22, KLHL24, KLHL26, KLHL42, KMT2A, KMT2C, KMT5A, KMT5B,
KNOP1, KNSTRN, KPNA1, KPNA2, KPNA3, KPNA4, KPNA6, KPNB1, KRAS, KREMEN1, KRIT1, KRR1, KRT10, KRT18, KRT23, KRT32, KRT79, KRT8, KRT86, KRTCAP2, KTI12, KXD1, LACTB, LACTB2, LAMA1,
LAMA5, LAMB1, LAMB2, LAMC1, LAMP1, LAMP2, LAMP3, LAMTOR2, LAMTOR3, LAMTOR5, LAP3, LAPTM4B, LAPTM5, LARGE1, LARP1, LARP1B, LARP7, LASP1, LATS2, LBR, LCAT, LCE1B, LCK, LCMT1, LCN8,
LCP1, LDAF1, LDAH, LDB1, LDB2, LDHA, LDHB, LDLR, LENG1, LENG8, LEPROT, LEPROTL1, LETMD1, LGALS1, LGALS8, LGALSL, LGI1, LGMN, LGR5, LHX1, LIG1, LIMA1, LIMCH1, LIMD2, LIME1,
LIN28A, LIN7C, LIN9, LIPA, LITAF, LLGL1, LLGL2, LLPH, LMAN1, LMF1, LMNA, LMNB1, LMO1, LMO7, LMTK1, LMX1A, LNX2, LOC102288414, LOC102723903, LOC728392, LONP2, LOXL2, LOXL4, LPAR3, LPAR4,
LPIN1, LPIN2, LRBA, LRCH4, LRFN1, LRIG1, LRP1, LRP10, LRP4, LRPAP1, LRPPRC, LRR1, LRRC1, LRRC20, LRRC40, LRRC59, LRRC8A, LRRFIP1, LRRK1, LRRN1, LRRTM1, LRTOMT, LRWD1, LSG1, LSM12,
LSM2, LSM3, LSM4, LSM5, LTA4H, LTBP1, LTBP3, LTBR, LTN1, LTV1, LUC7L, LUC7L2, LUC7L3, LUM, LUZP1, LXN, LY6G6D, LY6H, LY75, LY96, LYAR, LYNX1, LYPD3, LYPLA1, LYPLAL1,
LYRM2, LZTFL1, LZTR1, M6PR, MACIR, MACROD1, MACROH2A2, MAD2L1, MAD2L1BP, MAD2L2, MAFB, MAFG, MAGED1, MAGED2, MAGEE1, MAGEH1, MAGI1, MAGOH, MAGOHB, MAIP1, MAK16, MAL, MAML1, MAN1A1, MAN2A1,
MAN2C1, MANBA, MAP1B, MAP1LC3A, MAP1LC3B, MAP2, MAP2K4, MAP2K5, MAP2K6, MAP3K1, MAP3K12, MAP3K20, MAP3K3, MAP3K4, MAP3K7, MAP4K4, MAP4K5, MAP7, MAPK1, MAPK10, MAPK12, MAPK13, MAPK3, MAPK6, MAPKAP1,
MAPRE1, MAPRE2, MARCHF5, MARCHF7, MARCKS, MARCKSL1, MARVELD1, MASP1, MASP2, MASTL, MAT2A, MAT2B, MATN4, MATR3, MAU2, MB, MBIP, MBNL1, MBNL3, MBOAT2, MBOAT7, MBP, MBTD1, MBTPS1, MCAM,
MCCC2, MCEE, MCM10, MCM2, MCM3, MCM3AP, MCM4, MCM5, MCM6, MCM7, MCMBP, MCOLN1, MCOLN3, MCTS2, MDFI, MDFIC, MDH2, MDM4, MDN1, MDP1, ME2, MEA1, MECP2, MECR, MED1,
MED10, MED11, MED19, MED20, MED21, MED23, MED24, MED26, MED27, MED28, MED29, MED31, MED4, MED6, MED7, MED9, MEF2B, MEF2D, MEFV, MEIS1, MEIS3, MELK, MELTF, MEMO1, MEP1A,
MERTK, MEST, METAP1, METAP1D, METAP2, METRN, METRNL, METTL17, METTL18, METTL22, METTL6, METTL9, MFAP1, MFAP2, MFAP3, MFHAS1, MFN2, MFSD6, MGAT2, MGLL, MGME1, MGST1, MGST3, MIB2, MICOS10,
MID1IP1, MID2, MIF, MIF4GD, MIMS2, MINDY1, MINK1, MINPP1, MIS12, MIS18A, MIS18BP1, MISP, MITD1, MITF, MIX23, MKI67, MKLN1, MKNK1, MKRN1, MKRN2, MLF2, MLLT10, MLLT11, MLLT3, MMAA,
MMAB, MMACHC, MMADHC, MMD, MME, MMP10, MMP11, MMP14, MMP15, MMP16, MMP2, MMP23B, MMS22L, MMUT, MNAT1, MNS1, MOAP1, MOB2, MOB4, MOGAT1, MOGAT2, MOGS, MOK, MORC3, MORF4L1,
MOSPD2, MPC1, MPC2, MPDU1, MPDZ, MPHOSPH10, MPHOSPH6, MPHOSPH9, MPND, MPP1, MPP3, MPZL2, MRC1, MRE11, MRFAP1, MRI1, MRM3, MRPL1, MRPL10, MRPL11, MRPL12, MRPL13, MRPL14, MRPL15, MRPL16,
MRPL17, MRPL18, MRPL19, MRPL2, MRPL20, MRPL22, MRPL27, MRPL28, MRPL3, MRPL30, MRPL32, MRPL33, MRPL35, MRPL36, MRPL38, MRPL39, MRPL4, MRPL40, MRPL42, MRPL44, MRPL45, MRPL47, MRPL48, MRPL49, MRPL50
